Organism: Mus musculus
Source: Alliance of Genome Resources curated wild-type expression
Aspect: anatomical structure

Genes expressed here (224):
- Tal1: (TS15, immunohistochemistry) PMID:8118024
- Yap1: (TS17, immunohistochemistry) PMID:24462371
- Wnt5a: (TS17, RNA in situ) PMID:15053977
- Six3: (TS17, RNA in situ) PMID:11105055; (TS17, RNA in situ) PMID:15703187; 4 more
- Mab21l2: (TS16, RNA in situ) PMID:10556287; (TS15, RNA in situ); 1 more
- Tbx2: (TS17, RNA in situ) PMID:19576202; (TS17, RNA in situ) PMID:11726608
- Tbx5: (TS15, RNA in situ) PMID:11959834; (TS17, RNA in situ) PMID:11726608; 1 more
- Baz2a (bromodomain adjacent to zinc finger domain, 2A): (TS17, RNA in situ) PMID:15618518
- Gtf2ird1: (TS17, immunohistochemistry) PMID:12971990
- Eftud2: (TS17, RNA in situ) PMID:31276534
- Nr6a1: (TS17, RNA in situ) PMID:40610405
- Rab11fip4: (TS17, RNA in situ) PMID:17089410
- Zbtb16: (TS17, RNA in situ) PMID:7892256; (TS16, RNA in situ) PMID:7623123
- Rhbdd2: (TS17, immunohistochemistry) PMID:23386608
- Mir185: (TS16, RT-PCR) PMID:17597072
- Reln: (TS15, RNA in situ) PMID:9337136
- Cdkn1b: (TS17, immunohistochemistry) PMID:11218061
- Dct: (TS16, RNA in situ) PMID:1280558; (TS16, RNA in situ) PMID:7619726; 1 more
- Etv4: (TS17, RNA in situ) PMID:9285689
- Mir184: (TS16, RT-PCR) PMID:17597072
- Daam1: (TS17, RNA in situ) PMID:15533824
- Etv1: (TS17, RNA in situ) PMID:9285689
- Smad5: (TS17, immunohistochemistry) PMID:18985738
- Mir9-1: (TS16, RT-PCR) PMID:17597072
- Mir25: (TS16, RT-PCR) PMID:17597072
- Mir211: (TS16, RT-PCR) PMID:17597072
- Gli1: (TS17, RNA in situ) PMID:31638440
- Or52e19b: (TS17, immunohistochemistry) PMID:26116001
- Sod1: (TS16, RNA in situ) PMID:17786570; (TS17, RNA in situ) PMID:17786570
- Lrrn2 (leucine rich repeat protein 2, neuronal): (TS17, RNA in situ) PMID:18848646
- Meis1: (TS16, RNA in situ) PMID:15618518
- Mycn: (TS17, RNA in situ) PMID:8404543; (TS15, RNA in situ) PMID:8404543
- Frem1: (TS17, immunohistochemistry) PMID:17251066
- Mir194-1: (TS16, RT-PCR) PMID:17597072
- Etv5: (TS17, RNA in situ) PMID:9285689
- Lrig1: (TS17, RNA in situ) PMID:18848646
- Gja1: (TS16, immunohistochemistry) PMID:1315676; (TS15, immunohistochemistry) PMID:1315676
- Bmp7: (TS17, RNA in situ) PMID:19393343; (TS15, RNA in situ) PMID:9056639
- Pxdn (peroxidasin): (TS17, RNA in situ) PMID:18848646
- Mir151: (TS16, RT-PCR) PMID:17597072
- Mnx1: (TS17, RNA in situ) PMID:15618518
- Lrrn1: (TS17, RNA in situ) PMID:18848646
- Mir92-1: (TS16, RT-PCR) PMID:17597072
- Mkx: (TS15, RNA in situ) PMID:16824806
- Lrfn4: (TS17, RNA in situ) PMID:18848646
- Trim71 (tripartite motif-containing 71): (TS17, immunohistochemistry) PMID:20824311
- Mitf: (TS16, RNA in situ) PMID:9825864; (TS15, RNA in situ) PMID:9825864; 2 more
- Otx1: (TS16, RNA in situ) PMID:15618518; (TS16, RNA in situ) PMID:1353865; 2 more
- Bmpr1b: (TS15, RNA in situ) PMID:9851982
- Hes5: (TS17, RNA in situ) PMID:24148613
- Dach1: (TS17, RNA in situ) PMID:10502109; (TS15, RNA in situ) PMID:9915577; 2 more
- Mir140: (TS16, RT-PCR) PMID:17597072
- Dkk3: (TS17, RNA in situ) PMID:15053977
- Frem3: (TS17, immunohistochemistry) PMID:17251066
- Cep164: (TS17, knock-in reporter) PMID:31990917
- Fgfr3: (TS15, RNA in situ) PMID:14517998
- Tbx3: (TS17, RNA in situ) PMID:11726608; (TS17, RNA in situ) PMID:15618518; 1 more
- Nid1: (TS16, immunohistochemistry) PMID:1725162
- Lipg (lipase G, endothelial type): (TS17, RNA in situ) PMID:15576837
- Mafb: (TS17, RNA in situ) PMID:15618518
- Lgr5: (TS17, RNA in situ) PMID:9920770
- Ctsb: (TS17, RNA in situ) PMID:21648018
- Gata3: (TS16, RNA in situ) PMID:10631184
- Pax2: (TS17, RNA in situ) PMID:11095635; (TS16, RNA in situ) PMID:1977575; 7 more
- Gjd2: (TS15, RNA in situ) PMID:11117498
- Hes1: (TS17, RNA in situ) PMID:24148613; (TS17, RNA in situ) PMID:8607991
- Mir92-2: (TS16, RT-PCR) PMID:17597072
- Mir9-3: (TS16, RT-PCR) PMID:17597072
- Pdgfa: (TS17, RNA in situ) PMID:1451656
- Gpc4: (TS15, RNA in situ) PMID:25540130
- Ctsd: (TS17, RNA in situ) PMID:21648018
- Arid1a: (TS15, RNA in situ) PMID:11318604; (TS17, RNA in situ) PMID:11318604
- Usp42: (TS17, RNA in situ) PMID:16904385
- Lrrc4: (TS17, RNA in situ) PMID:18848646
- Id2: (TS17, RNA in situ) PMID:15618518
- Zfp503: (TS17, RNA in situ) PMID:19171890
- Tmsb4x: (TS15, RNA in situ) PMID:7739809
- Rora: (TS17, RNA in situ) PMID:15618518
- Notch2: (TS17, RNA in situ) PMID:8645602
- Dmd: (TS17, knock-in reporter) PMID:9626497
- Prox1: (TS17, RNA in situ) PMID:7908825
- Adamts18: (TS17, RNA in situ) PMID:27638769
- Lrrn3: (TS17, RNA in situ) PMID:18848646
- Nr2f1: (TS16, RNA in situ) PMID:7708064
- Axin2: (TS16, RNA in situ) PMID:18489003
- Rala (Ras like proto-oncogene A): (TS15, RNA in situ) PMID:11025226; (TS17, RNA in situ) PMID:11025226
- Sall2: (TS17, RNA in situ) PMID:15618518
- Crebbp: (TS17, immunohistochemistry) PMID:17467007
- Ngf: (TS17, immunohistochemistry) PMID:8907554
- Lef1: (TS17, RNA in situ) PMID:31638440
- Ep300: (TS17, immunohistochemistry) PMID:17467007
- Wnt8a: (TS17, RNA in situ) PMID:15053977
- Scube2: (TS17, RNA in situ) PMID:21822616; (TS15, RNA in situ) PMID:11287194; 2 more
- Zfp24: (TS17, RNA in situ) PMID:18096443
- Ckb (creatine kinase, brain): (TS17, RNA in situ) PMID:33548738
- Sox8: (TS17, knock-in reporter) PMID:11564878
- St18: (TS17, RNA in situ) PMID:24214099
- Lingo1: (TS17, RNA in situ) PMID:18848646
- Krit1: (TS17, RNA in situ) PMID:12204286
- Fras1: (TS17, immunohistochemistry) PMID:17251066
- Marcksl1: (TS17, RNA in situ) PMID:8700893
- Rdh5: (TS16, RNA in situ) PMID:9539749
- Wnt7a: (TS16, RNA in situ) PMID:15053977
- Ralb: (TS15, RNA in situ) PMID:11025226; (TS17, RNA in situ) PMID:11025226
- Lrrc4b: (TS17, RNA in situ) PMID:18848646
- Vax2: (TS16, RNA in situ) PMID:18489003; (TS17, RNA in situ) PMID:19576202; 2 more
- Dkk2: (TS17, RNA in situ) PMID:15053977
- Mir183: (TS16, RT-PCR) PMID:17597072
- Zic3: (TS17, RNA in situ) PMID:31638440
- Zmiz2: (TS17, RNA in situ) PMID:18053775
- Tubb3: (TS17, immunohistochemistry) PMID:24214099
- Fgf15: (TS16, RNA in situ) PMID:15081372; (TS16, RNA in situ) PMID:18489003; 1 more
- Lama1: (TS15, immunohistochemistry) PMID:17676646; (TS17, immunohistochemistry) PMID:17676646
- Col9a1: (TS17, RNA in situ) PMID:33548738
- Pax6: (TS15, RNA in situ) PMID:11641222; (TS17, immunohistochemistry) PMID:25184676; 8 more
- Bin1 (bridging integrator 1): (TS17, RNA in situ) PMID:19633357
- Six3os1: (TS17, RNA in situ) PMID:15703187
- Mir9-2: (TS16, RT-PCR) PMID:17597072
- Foxg1: (TS16, RNA in situ) PMID:15618518
- Foxd1: (TS15, RNA in situ) PMID:7815060; (TS17, RNA in situ) PMID:7815060
- Frem2: (TS17, immunohistochemistry) PMID:17251066
- Dll1: (TS16, RNA in situ) PMID:7671806
- Otx2: (TS17, RNA in situ) PMID:11105055; (TS17, RNA in situ) PMID:15618518; 3 more
- Jag1: (TS15, RNA in situ) PMID:19389370; (TS15, immunohistochemistry) PMID:19389370
- Pou2f2: (TS17, RNA in situ) PMID:15618518
- Sfrp2: (TS17, RNA in situ) PMID:16973151; (TS15, RNA in situ) PMID:9853965; 1 more
- Metrn: (TS17, RNA in situ) PMID:15085178
- Neurog2: (TS17, RNA in situ) PMID:8948587
- Mir7-2: (TS16, RT-PCR) PMID:17597072
- Ptn: (TS17, RNA in situ) PMID:30825522
- Wnt8b: (TS17, RNA in situ) PMID:15053977
- Myt1: (TS17, RNA in situ) PMID:24214099
- Efnb2: (TS17, RNA in situ) PMID:19576202
- Notch1: (TS17, RNA in situ) PMID:24148613
- Aldh1a3: (TS17, RNA in situ) PMID:11025231; (TS17, RNA in situ) PMID:18985738; 3 more
- Slc19a1: (TS16, immunohistochemistry) PMID:12887734
- Plagl2: (TS17, RNA in situ) PMID:16193498
- Cdh11: (TS17, RNA in situ) PMID:7750649
- Lrrc4c: (TS17, RNA in situ) PMID:18848646
- Islr2: (TS17, RNA in situ) PMID:18848646
- Hmx1: (TS17, RNA in situ) PMID:15618518; (TS17, RNA in situ) PMID:11091080
- Mir181c (microRNA 181c): (TS16, RT-PCR) PMID:17597072
- Zic5: (TS17, RNA in situ) PMID:15618518
- Vsx2: (TS16, immunohistochemistry) PMID:27151576; (TS17, RNA in situ) PMID:15618518; 1 more
- Mir106b: (TS16, RT-PCR) PMID:17597072
- Gas1: (TS17, RNA in situ) PMID:11456441; (TS17, RNA in situ) PMID:11231094
- Stra6: (TS17, RNA in situ) PMID:9203140
- Zic1: (TS17, RNA in situ) PMID:31638440
- Fzd5: (TS17, RNA in situ) PMID:10559494
- Foxi3: (TS17, RNA in situ) PMID:15376323
- Plagl1 (pleiomorphic adenoma gene-like 1): (TS15, RNA in situ) PMID:16193498; (TS17, RNA in situ) PMID:16193498; 1 more
- Pcna: (TS15, immunohistochemistry) PMID:18265020
- Wnt2b: (TS17, RNA in situ) PMID:9584130
- Fat1: (TS17, RNA in situ) PMID:30862798
- Capn10: (TS15, immunohistochemistry) PMID:12634108
- Mir210 (microRNA 210): (TS16, RT-PCR) PMID:17597072
- Gpr143: (TS17, RNA in situ) PMID:11095635
- Lhx3: (TS15, RNA in situ) PMID:7708713
- Ntf3: (TS17, knock-in reporter) PMID:8922422
- Mir31: (TS16, RT-PCR) PMID:17597072
- Edn1: (TS17, RNA in situ) PMID:25725491; (TS17, RNA in situ) PMID:8575440
- Mir219a-1: (TS16, RT-PCR) PMID:17597072
- Mab21l1: (TS15, RNA in situ) PMID:10349626; (TS16, RNA in situ) PMID:10556287; 2 more
- Wnt5b: (TS17, RNA in situ) PMID:15053977
- Fus: (TS17, RNA in situ) PMID:12950080
- Fscn1: (TS17, RNA in situ) PMID:15465486; (TS15, RNA in situ) PMID:15465486
- Plag1: (TS17, RNA in situ) PMID:16193498
- Drd3 (dopamine receptor D3): (TS17, RNA in situ) PMID:8601467
- Tyr: (TS17, RNA in situ) PMID:11095635
- Sp4: (TS16, RNA in situ) PMID:8660867
- Mir219a-2: (TS16, RT-PCR) PMID:17597072
- Aldh1a1: (TS17, RNA in situ) PMID:18985738; (TS16, RNA in situ) PMID:11959834; 6 more
- Nes: (TS17, immunohistochemistry) PMID:10842089
- Hcn4: (TS16, RNA in situ) PMID:14643687
- Gba1: (TS16, RNA in situ) PMID:11749048
- Sox2: (TS16, RNA in situ) PMID:15618518; (TS17, RNA in situ) PMID:15618518
- Sgo1: (TS17, knock-in reporter) PMID:28465207
- Lepr: (TS16, RNA in situ) PMID:10711499
- Adgra3: (TS17, RNA in situ) PMID:18848646
- Mir335: (TS16, RT-PCR) PMID:17597072
- Mir182: (TS16, RT-PCR) PMID:17597072
- Dag1: (TS17, immunohistochemistry) PMID:17676646; (TS15, immunohistochemistry) PMID:17676646
- Chd7: (TS17, immunohistochemistry) PMID:26670829
- Dmbx1: (TS16, RNA in situ) PMID:12111214
- Necab2: (TS15, RNA in situ) PMID:11641222
- Flcn: (TS15, RNA in situ) PMID:19850877
- Lhx2: (TS17, RNA in situ) PMID:19146846; (TS17, RNA in situ) PMID:15618518; 2 more
- Foxn4: (TS17, RNA in situ) PMID:15618518; (TS17, RNA in situ) PMID:11520680
- Mir320: (TS16, RT-PCR) PMID:17597072
- Wnt7b: (TS17, RNA in situ) PMID:15053977
- Mcm6: (TS15, immunohistochemistry) PMID:18265020
- Zmiz1: (TS17, RNA in situ) PMID:18053775
- Mga (MAX gene associated): (TS17, knock-in reporter) PMID:29066359
- Mdk: (TS17, RNA in situ) PMID:30825522
- Dkk1: (TS17, RNA in situ) PMID:20144607; (TS17, RNA in situ) PMID:15053977
- Mir194-2: (TS16, RT-PCR) PMID:17597072
- Mir7-1: (TS16, RT-PCR) PMID:17597072
- Tox: (TS17, RNA in situ) PMID:15618518
- Rax: (TS16, RNA in situ) PMID:15618518; (TS17, RNA in situ) PMID:24148613; 3 more
- Nr2f2: (TS16, RNA in situ) PMID:7708064; (TS17, RNA in situ) PMID:15618518
- Smad9: (TS17, immunohistochemistry) PMID:18985738
- Tgfb2: (TS17, RNA in situ) PMID:1373953
- Glis3: (TS17, RNA in situ) PMID:14500813
- Kctd11: (TS16, RNA in situ) PMID:12186855
- Casq2: (TS17, RNA in situ) PMID:31638440
- Gli2: (TS17, immunohistochemistry) PMID:19505455
- Vegfa: (TS17, knock-in reporter) PMID:22058334
- Ephb2 (Eph receptor B2): (TS17, RNA in situ) PMID:7947319; (TS16, RNA in situ) PMID:7947319
- Cdh2: (TS15, immunohistochemistry) PMID:11076764; (TS16, immunohistochemistry) PMID:11076764
- Bmp4: (TS15, RNA in situ) PMID:9056639; (TS15, RNA in situ) PMID:19393343; 2 more
- Amer1: (TS15, RNA in situ) PMID:20503382
- Six6: (TS15, RNA in situ) PMID:10473118; (TS17, RNA in situ) PMID:19229337; 3 more
- Ptch1: (TS17, RNA in situ) PMID:31638440
- Rdh10 (retinol dehydrogenase 10 (all-trans)): (TS17, RNA in situ) PMID:17473173
- Rapgef5: (TS15, RNA in situ) PMID:31163262
- Oca2: (TS17, RNA in situ) PMID:11095635
- Mir96: (TS16, RT-PCR) PMID:17597072
- Kif1a: (TS17, RNA in situ) PMID:15618518
- Smad1 (SMAD family member 1): (TS17, immunohistochemistry) PMID:18985738; (TS17, immunohistochemistry) PMID:19505455
- Alk (anaplastic lymphoma kinase): (TS17, immunohistochemistry) PMID:16458083
- Lrig2: (TS17, RNA in situ) PMID:18848646
- Tbx20 (T-box 20): (TS17, RNA in situ) PMID:11118890
- Fzd6 (frizzled class receptor 6): (TS17, RNA in situ) PMID:10559494; (TS15, RNA in situ) PMID:10559494
- Pbx3 (pre B cell leukemia homeobox 3): (TS17, RNA in situ) PMID:16434237

Further genes annotated to more specific terms (43):
Amelx, Sorbs3, Cyp1b1, Afdn, Lrrk2, Slc7a8, Gdf11, Lamb1, Nck1, Adgrv1, Pmel, Id4, Gpnmb, Dtna, Rab38, Stat3, Tenm2, Flrt3, Crim1, Fgf9, Nedd9, Plpp3, Slc45a2, Bhlhe41, Id3,
Nck2, Vax1, Hexim1, Wfdc1, Mtus1, Msx2, Spred2, Flrt2, Palm, Usp9x, Sox9, Cdkn1c, Lamc1, Snx3, Neurod1, Lrrk1, Id1, Plat

Structure: optic cup
Identifier: EMAPA:16674
Parent terms: part of eye
Child terms with annotated genes: optic cup inner layer (54); optic cup intraretinal space (3); optic cup outer layer (43)
